succinyl-CoA binding
Sus scrofa, Gene Ontology annotations

Binding to succinyl-CoA, an omega-carboxyacyl-CoA having succinoyl as the S-acyl component.

Identifier: GO:0120226
Synonyms: succinyl-coenzyme A binding
Parent terms: is a acyl-CoA binding
Aspect: molecular function
Evidence codes: IEA electronic annotation

Genes annotated directly (1):
- NME1 (NME/NM23 nucleoside diphosphate kinase 1): enables, IEA
